Organism: Homo sapiens
Source: MSigDB 2026.2.Hs, GO biological process

Members (10):
SIX4, CHD7, SIX1, PROX1, MSX1, ALDH1A3, GLI3, STRA6, SMCHD1, SKI

Gene list: GOBP_NOSE_DEVELOPMENT
nose development
Exact source: GO:0043584
